regulation of DNA-templated transcription in response to stress (GO:0043620)
Homo sapiens, miEAA, GO Annotations indirect mature

microRNAs (145):
hsa-miR-6720-5p, hsa-miR-4307, hsa-miR-3134, hsa-miR-1248, hsa-miR-4524a-3p, hsa-miR-4509, hsa-miR-6849-3p, hsa-miR-1296-5p, hsa-miR-423-5p, hsa-miR-21-5p, hsa-miR-920, hsa-miR-15a-5p, hsa-miR-125b-5p, hsa-miR-145-5p, hsa-miR-16-5p, hsa-miR-642b-5p, hsa-miR-7-5p, hsa-miR-1237-3p, hsa-miR-181d-5p, hsa-miR-3154, hsa-miR-6165, hsa-miR-3681-3p, hsa-miR-380-3p, hsa-miR-1301-5p, hsa-miR-411-3p,
hsa-miR-6770-5p, hsa-miR-3672, hsa-miR-101-3p, hsa-miR-520d-5p, hsa-miR-379-3p, hsa-miR-26b-5p, hsa-miR-6868-3p, hsa-miR-195-5p, hsa-miR-518f-3p, hsa-miR-6883-3p, hsa-miR-342-5p, hsa-miR-1261, hsa-miR-3916, hsa-miR-6856-5p, hsa-miR-98-5p, hsa-miR-513a-5p, hsa-miR-1290, hsa-miR-4733-5p, hsa-miR-615-3p, hsa-miR-4300, hsa-miR-340-5p, hsa-miR-29a-3p, hsa-miR-6864-3p, hsa-miR-4534, hsa-miR-5696,
hsa-miR-4744, hsa-miR-6766-5p, hsa-miR-591, hsa-miR-3160-3p, hsa-miR-548az-5p, hsa-miR-4436a, hsa-miR-181b-5p, hsa-miR-6758-5p, hsa-miR-3125, hsa-miR-548t-5p, hsa-miR-3167, hsa-miR-6077, hsa-miR-520f-5p, hsa-miR-877-5p, hsa-miR-4724-3p, hsa-miR-216a-3p, hsa-miR-373-3p, hsa-miR-146a-5p, hsa-miR-4797-5p, hsa-miR-6502-5p, hsa-miR-22-5p, hsa-miR-1303, hsa-miR-193b-3p, hsa-miR-3662, hsa-miR-5004-3p,
hsa-miR-3667-5p, hsa-miR-526b-5p, hsa-miR-3162-3p, hsa-miR-6512-3p, hsa-miR-4262, hsa-miR-5195-3p, hsa-miR-128-3p, hsa-miR-1253, hsa-miR-320c, hsa-miR-186-5p, hsa-miR-1911-5p, hsa-miR-503-5p, hsa-miR-5000-3p, hsa-miR-6866-5p, hsa-miR-876-5p, hsa-miR-636, hsa-miR-769-3p, hsa-miR-324-5p, hsa-miR-6859-5p, hsa-miR-186-3p, hsa-miR-3919, hsa-miR-124-3p, hsa-miR-5591-5p, hsa-miR-5197-3p, hsa-miR-424-3p,
hsa-miR-218-5p, hsa-miR-8082, hsa-miR-638, hsa-miR-4654, hsa-miR-7515, hsa-miR-30e-5p, hsa-miR-15b-5p, hsa-miR-320a-3p, hsa-miR-335-5p, hsa-miR-194-5p, hsa-miR-561-3p, hsa-miR-599, hsa-miR-1236-3p, hsa-miR-6756-5p, hsa-miR-3163, hsa-miR-33a-3p, hsa-miR-320b, hsa-miR-518d-3p, hsa-miR-518c-3p, hsa-miR-142-3p, hsa-miR-518b, hsa-miR-9-3p, hsa-miR-181c-5p, hsa-miR-4495, hsa-miR-4722-5p,
hsa-miR-34a-5p, hsa-miR-524-5p, hsa-miR-518a-3p, hsa-miR-27a-3p, hsa-miR-4729, hsa-miR-4712-5p, hsa-miR-27b-3p, hsa-miR-320d, hsa-miR-4429, hsa-miR-6726-5p, hsa-miR-877-3p, hsa-miR-548n, hsa-miR-4713-3p, hsa-miR-191-5p, hsa-miR-770-5p, hsa-miR-3161, hsa-miR-450b-3p, hsa-miR-96-5p, hsa-miR-181a-5p, hsa-miR-4769-5p
